# pseudouridine synthesis

Organism: Drosophila melanogaster
Source: Gene Ontology annotations
Aspect: biological process
Evidence codes: IBA biological aspect of ancestor; IEA electronic annotation; IMP mutant phenotype; ISS sequence or structural similarity

The intramolecular conversion of uridine to pseudouridine within an RNA molecule.

Genes annotated directly (3):
- Nop60B (Nucleolar protein at 60B): involved in, IMP PMID:10087258; IEA
- Pus1 (Pseudouridine synthase 1): involved in, IEA; ISS
- Pus7 (Pseudouridine synthase 7): involved in, IEA; IBA

Genes annotated directly: involved in, IEA (10):
- CG10341 (uncharacterized protein)
- CG2794 (uncharacterized protein)
- CG3045 (uncharacterized protein)
- CG34140 (uncharacterized protein)
- CG7849 (uncharacterized protein)
- Gar1 (Gar1 ribonucleoprotein)
- Nop10 (Nop10 ribonucleoprotein)
- Pus10 (Pseudouridine synthase 10)
- RluA-1 (RluA pseudouridine synthase 1)
- RluA-2 (RluA pseudouridine synthase 2)

Further genes annotated to more specific terms (3):
- snoRNA:Psi28S-1153 (ncRNA)
- NHP2 (NHP2)
- CG4338 (uncharacterized protein)

Identifier: GO:0001522
Synonyms: pseudouridylation
Parent terms: is a RNA modification
Child terms with annotated genes: rRNA pseudouridine synthesis (8); tRNA pseudouridine synthesis (6); snRNA pseudouridine synthesis (3); mRNA pseudouridine synthesis (6)
